Organism: Canis lupus familiaris
Source: Gene Ontology annotations
Aspect: biological process
Evidence codes: IEA electronic annotation

Genes annotated directly: involved in, IEA (6):
APPL1 TYRP1 ATP7A PMEL OPN3 ZEB2

GO term: positive regulation of melanin biosynthetic process
Any process that activates or increases the rate or extent of the chemical reactions and pathways resulting in the formation of melanin.
Identifier: GO:0048023
Synonyms: positive regulation of melanin anabolism; positive regulation of melanin biosynthesis; positive regulation of melanin formation; positive regulation of melanin synthesis; up regulation of melanin biosynthetic process; up-regulation of melanin biosynthetic process
Parent terms: is a regulation of melanin biosynthetic process; is a positive regulation of secondary metabolite biosynthetic process
Regulates: positively regulates melanin biosynthetic process
